# pyridoxal kinase activity

Organism: Candida dubliniensis CD36
Source: Gene Ontology annotations
Aspect: molecular function
Evidence codes: IEA electronic annotation

Catalysis of the reaction: ATP + pyridoxal = ADP + pyridoxal 5'-phosphate.

Genes annotated directly (2):
- BUD16 (putative pyridoxal kinase): enables, IEA
- CD36_61840 (putative pyridoxal kinase): enables, IEA

Identifier: GO:0008478
Parent terms: is a kinase activity; is a phosphotransferase activity, alcohol group as acceptor
